negative regulation of NLRP3 inflammasome complex assembly
Xenopus laevis, Gene Ontology annotations

Any process that stops, prevents or reduces the frequency, rate or extent of NLRP3 inflammasome complex assembly.

Identifier: GO:1900226
Synonyms: down regulation of NALP3 inflammasome complex assembly; down regulation of NLRP3 inflammasome complex assembly; down-regulation of NALP3 inflammasome complex assembly; down-regulation of NLRP3 inflammasome complex assembly; downregulation of NALP3 inflammasome complex assembly; downregulation of NLRP3 inflammasome complex assembly
Parent terms: is a negative regulation of protein-containing complex assembly; is a regulation of NLRP3 inflammasome complex assembly; part of negative regulation of inflammasome-mediated signaling pathway
Regulates: negatively regulates NLRP3 inflammasome complex assembly
Aspect: biological process
Evidence codes: IEA electronic annotation; ISS sequence or structural similarity

Genes annotated directly (3):
- abhd8.L (abhydrolase domain containing 8 L homeolog): acts upstream of or within, IEA
- cptp.L (ceramide-1-phosphate transfer protein L homeolog): acts upstream of or within, ISS
- csnk1a1.L (casein kinase 1 alpha 1 L homeolog): acts upstream of or within, ISS
